Organism: Homo sapiens
Source: miEAA, GO Annotations indirect mature

microRNAs (755):
hsa-miR-4800-5p, hsa-miR-1912-3p, hsa-miR-381-3p, hsa-miR-4441, hsa-miR-5690, hsa-miR-1236-5p, hsa-let-7e-5p, hsa-miR-4423-3p, hsa-miR-4753-5p, hsa-miR-6875-3p, hsa-miR-1910-5p, hsa-miR-615-5p, hsa-miR-181c-5p, hsa-miR-143-5p, hsa-miR-539-5p, hsa-miR-6893-5p, hsa-miR-96-5p, hsa-miR-4726-5p, hsa-miR-567, hsa-miR-640, hsa-miR-3135b, hsa-miR-4682, hsa-miR-6842-3p, hsa-miR-139-5p, hsa-miR-20b-5p,
hsa-miR-3148, hsa-miR-4643, hsa-miR-1233-5p, hsa-miR-9-3p, hsa-miR-5003-5p, hsa-miR-149-3p, hsa-miR-4678, hsa-miR-5681a, hsa-miR-4698, hsa-miR-520e-3p, hsa-miR-155-5p, hsa-miR-759, hsa-miR-103a-3p, hsa-miR-181a-5p, hsa-miR-4530, hsa-miR-511-3p, hsa-miR-5197-3p, hsa-miR-363-5p, hsa-miR-33b-5p, hsa-miR-34a-5p, hsa-miR-143-3p, hsa-miR-181b-5p, hsa-miR-302b-3p, hsa-miR-4511, hsa-miR-6776-3p,
hsa-miR-6880-5p, hsa-miR-885-3p, hsa-miR-302d-3p, hsa-miR-7-1-3p, hsa-miR-4518, hsa-miR-320a-3p, hsa-miR-106a-5p, hsa-miR-4430, hsa-miR-3125, hsa-miR-6134, hsa-miR-216b-5p, hsa-miR-4524a-3p, hsa-miR-4715-5p, hsa-miR-4685-3p, hsa-miR-3689c, hsa-miR-6753-5p, hsa-miR-203a-3p, hsa-miR-18a-3p, hsa-miR-659-3p, hsa-miR-5584-5p, hsa-miR-584-3p, hsa-miR-3973, hsa-miR-6751-5p, hsa-miR-544a, hsa-miR-548ah-5p,
hsa-miR-424-5p, hsa-miR-6782-3p, hsa-miR-3179, hsa-miR-20a-5p, hsa-miR-6856-5p, hsa-miR-4468, hsa-miR-6780b-3p, hsa-miR-122-5p, hsa-miR-5195-3p, hsa-miR-4471, hsa-miR-6872-3p, hsa-miR-224-3p, hsa-miR-4753-3p, hsa-miR-186-3p, hsa-miR-4282, hsa-miR-4679, hsa-miR-16-5p, hsa-miR-6715b-3p, hsa-miR-140-5p, hsa-miR-4299, hsa-miR-6803-5p, hsa-miR-3165, hsa-miR-214-3p, hsa-miR-4723-5p, hsa-miR-199a-5p,
hsa-miR-150-5p, hsa-miR-302e, hsa-miR-6851-5p, hsa-miR-548s, hsa-miR-5693, hsa-miR-376a-3p, hsa-miR-3529-3p, hsa-miR-4677-3p, hsa-miR-6873-3p, hsa-miR-625-5p, hsa-miR-335-5p, hsa-miR-33a-5p, hsa-miR-342-3p, hsa-miR-1292-5p, hsa-miR-4433b-5p, hsa-miR-6809-3p, hsa-miR-6818-5p, hsa-miR-3192-5p, hsa-miR-6895-5p, hsa-miR-580-3p, hsa-miR-6847-3p, hsa-miR-891a-3p, hsa-miR-764, hsa-miR-4469, hsa-miR-8059,
hsa-miR-503-5p, hsa-miR-6867-5p, hsa-miR-3606-3p, hsa-miR-451b, hsa-miR-520b-3p, hsa-miR-30a-5p, hsa-miR-577, hsa-miR-4524b-5p, hsa-miR-597-5p, hsa-miR-181d-5p, hsa-miR-6859-5p, hsa-miR-410-3p, hsa-miR-4728-5p, hsa-miR-548ac, hsa-miR-125b-2-3p, hsa-miR-658, hsa-miR-4742-3p, hsa-miR-3193, hsa-miR-627-5p, hsa-miR-25-5p, hsa-miR-6821-3p, hsa-miR-4287, hsa-miR-1185-1-3p, hsa-miR-126-5p, hsa-miR-6864-5p,
hsa-miR-93-5p, hsa-miR-1294, hsa-miR-1470, hsa-miR-92b-3p, hsa-miR-4661-3p, hsa-miR-5002-5p, hsa-miR-4639-3p, hsa-miR-4290, hsa-miR-7-2-3p, hsa-miR-130b-3p, hsa-miR-16-1-3p, hsa-miR-1200, hsa-miR-7160-5p, hsa-miR-302d-5p, hsa-miR-4705, hsa-miR-525-5p, hsa-miR-6086, hsa-miR-215-5p, hsa-miR-1238-3p, hsa-miR-6794-5p, hsa-miR-34b-5p, hsa-miR-20a-3p, hsa-miR-6715a-3p, hsa-miR-5591-3p, hsa-miR-6762-3p,
hsa-miR-6822-5p, hsa-miR-1911-3p, hsa-miR-125b-5p, hsa-miR-587, hsa-miR-642a-5p, hsa-miR-1827, hsa-miR-365a-5p, hsa-miR-3926, hsa-miR-6790-3p, hsa-miR-4539, hsa-miR-425-5p, hsa-miR-4712-3p, hsa-miR-335-3p, hsa-miR-940, hsa-miR-4306, hsa-miR-3921, hsa-miR-152-3p, hsa-miR-367-3p, hsa-miR-6731-5p, hsa-miR-378a-5p, hsa-miR-214-5p, hsa-miR-194-5p, hsa-miR-7978, hsa-miR-4519, hsa-miR-575,
hsa-miR-670-3p, hsa-miR-98-3p, hsa-let-7i-5p, hsa-miR-450a-2-3p, hsa-miR-5703, hsa-miR-1825, hsa-miR-5590-3p, hsa-miR-6880-3p, hsa-miR-4535, hsa-miR-3662, hsa-miR-1276, hsa-miR-129-1-3p, hsa-miR-4264, hsa-miR-544b, hsa-miR-5572, hsa-miR-6874-3p, hsa-miR-4510, hsa-miR-6798-5p, hsa-miR-3121-5p, hsa-miR-222-3p, hsa-miR-4775, hsa-miR-4686, hsa-miR-6775-5p, hsa-miR-4695-5p, hsa-miR-486-5p,
hsa-miR-142-5p, hsa-miR-142-3p, hsa-miR-302b-5p, hsa-miR-1279, hsa-miR-4508, hsa-miR-1207-5p, hsa-miR-31-5p, hsa-miR-1324, hsa-miR-6805-5p, hsa-miR-6852-5p, hsa-miR-31-3p, hsa-miR-558, hsa-miR-100-3p, hsa-miR-4433a-5p, hsa-miR-5692a, hsa-miR-6817-3p, hsa-miR-30d-5p, hsa-miR-6780b-5p, hsa-miR-6511a-5p, hsa-miR-4796-3p, hsa-miR-192-5p, hsa-miR-3664-3p, hsa-miR-3919, hsa-miR-6507-3p, hsa-miR-6516-5p,
hsa-miR-6742-3p, hsa-miR-3140-3p, hsa-miR-223-5p, hsa-miR-6130, hsa-miR-217-5p, hsa-miR-411-3p, hsa-miR-4763-3p, hsa-miR-4668-5p, hsa-miR-7845-5p, hsa-miR-3201, hsa-miR-513c-3p, hsa-miR-6844, hsa-miR-520a-3p, hsa-miR-6727-5p, hsa-miR-5698, hsa-miR-302c-3p, hsa-miR-4318, hsa-miR-548h-3p, hsa-miR-380-3p, hsa-miR-3197, hsa-miR-15a-5p, hsa-miR-494-3p, hsa-miR-6783-5p, hsa-miR-4271, hsa-miR-4653-5p,
hsa-miR-8485, hsa-miR-5692c, hsa-miR-34c-5p, hsa-miR-548c-3p, hsa-miR-206, hsa-miR-4692, hsa-miR-4804-3p, hsa-miR-512-5p, hsa-miR-660-3p, hsa-miR-4701-5p, hsa-let-7a-2-3p, hsa-miR-6785-5p, hsa-miR-182-3p, hsa-miR-5090, hsa-miR-4260, hsa-miR-4434, hsa-miR-4270, hsa-let-7g-3p, hsa-let-7b-5p, hsa-miR-6721-5p, hsa-miR-4644, hsa-miR-379-3p, hsa-miR-876-5p, hsa-miR-7854-3p, hsa-miR-3160-3p,
hsa-miR-150-3p, hsa-miR-877-3p, hsa-let-7f-5p, hsa-miR-7161-5p, hsa-miR-6738-3p, hsa-miR-363-3p, hsa-miR-3652, hsa-miR-8085, hsa-miR-6866-3p, hsa-let-7a-3p, hsa-miR-568, hsa-miR-3927-3p, hsa-miR-8052, hsa-miR-423-5p, hsa-miR-4676-5p, hsa-miR-33a-3p, hsa-miR-146a-5p, hsa-miR-124-3p, hsa-miR-4659b-3p, hsa-miR-146a-3p, hsa-miR-802, hsa-miR-15b-3p, hsa-let-7b-3p, hsa-miR-760, hsa-miR-4729,
hsa-miR-3138, hsa-miR-505-3p, hsa-miR-4641, hsa-miR-6794-3p, hsa-miR-4693-5p, hsa-miR-4485-3p, hsa-miR-6893-3p, hsa-miR-7107-5p, hsa-miR-6840-3p, hsa-miR-200c-3p, hsa-miR-766-5p, hsa-miR-6124, hsa-miR-6774-5p, hsa-let-7f-1-3p, hsa-miR-4768-5p, hsa-miR-1-3p, hsa-miR-138-5p, hsa-miR-634, hsa-miR-6873-5p, hsa-miR-190a-3p, hsa-miR-7706, hsa-miR-6068, hsa-miR-107, hsa-miR-3944-5p, hsa-miR-376c-3p,
hsa-miR-4500, hsa-miR-3174, hsa-miR-3194-5p, hsa-miR-6793-3p, hsa-miR-194-3p, hsa-miR-125b-1-3p, hsa-miR-1253, hsa-miR-208b-5p, hsa-miR-6760-5p, hsa-miR-7111-5p, hsa-miR-570-3p, hsa-miR-5088-5p, hsa-miR-4733-5p, hsa-miR-3117-5p, hsa-miR-1275, hsa-miR-551b-5p, hsa-miR-520a-5p, hsa-miR-6499-3p, hsa-miR-125a-3p, hsa-miR-4755-3p, hsa-miR-885-5p, hsa-miR-4649-3p, hsa-miR-602, hsa-miR-548e-5p, hsa-miR-3935,
hsa-miR-302a-5p, hsa-miR-485-5p, hsa-miR-297, hsa-miR-361-5p, hsa-miR-5007-3p, hsa-miR-6749-3p, hsa-miR-5011-5p, hsa-miR-190b-5p, hsa-miR-30c-2-3p, hsa-miR-202-3p, hsa-miR-3689b-3p, hsa-miR-34a-3p, hsa-miR-99b-5p, hsa-miR-30b-3p, hsa-miR-100-5p, hsa-miR-1178-3p, hsa-miR-4516, hsa-miR-548u, hsa-miR-502-5p, hsa-miR-922, hsa-miR-92a-3p, hsa-miR-4727-5p, hsa-miR-548az-5p, hsa-miR-30c-5p, hsa-miR-6740-5p,
hsa-miR-106b-5p, hsa-miR-1277-3p, hsa-miR-3924, hsa-miR-6887-5p, hsa-miR-6876-5p, hsa-miR-196a-5p, hsa-miR-6824-3p, hsa-miR-661, hsa-miR-6884-5p, hsa-miR-1343-3p, hsa-miR-383-5p, hsa-miR-6084, hsa-miR-141-3p, hsa-miR-6804-5p, hsa-miR-19b-3p, hsa-miR-29c-3p, hsa-miR-10b-3p, hsa-miR-5585-5p, hsa-miR-3646, hsa-miR-590-3p, hsa-miR-665, hsa-miR-675-3p, hsa-miR-3609, hsa-miR-510-5p, hsa-miR-4720-3p,
hsa-miR-466, hsa-miR-548ao-5p, hsa-miR-4670-3p, hsa-miR-941, hsa-miR-3667-3p, hsa-miR-298, hsa-miR-6808-5p, hsa-miR-3929, hsa-miR-6884-3p, hsa-miR-8071, hsa-miR-4475, hsa-miR-6127, hsa-miR-564, hsa-miR-874-3p, hsa-miR-377-3p, hsa-miR-629-3p, hsa-miR-589-3p, hsa-miR-1976, hsa-miR-15b-5p, hsa-miR-1271-5p, hsa-miR-6783-3p, hsa-miR-1914-5p, hsa-miR-3191-5p, hsa-miR-1910-3p, hsa-miR-4666a-3p,
hsa-miR-29a-3p, hsa-miR-592, hsa-miR-513a-5p, hsa-miR-3916, hsa-miR-10b-5p, hsa-miR-6754-5p, hsa-miR-7161-3p, hsa-miR-361-3p, hsa-miR-365b-5p, hsa-miR-4277, hsa-miR-3912-5p, hsa-miR-4765, hsa-miR-1247-3p, hsa-miR-4529-5p, hsa-miR-603, hsa-miR-4639-5p, hsa-miR-193b-3p, hsa-miR-4524b-3p, hsa-miR-6770-5p, hsa-miR-4738-3p, hsa-miR-626, hsa-miR-4482-5p, hsa-miR-6833-3p, hsa-miR-4665-3p, hsa-let-7d-5p,
hsa-miR-1295b-5p, hsa-miR-627-3p, hsa-miR-520c-3p, hsa-miR-4733-3p, hsa-miR-362-3p, hsa-miR-4487, hsa-miR-492, hsa-miR-4456, hsa-miR-514a-5p, hsa-miR-7977, hsa-miR-4791, hsa-miR-4768-3p, hsa-miR-208a-5p, hsa-miR-4691-5p, hsa-miR-552-3p, hsa-miR-6797-5p, hsa-miR-4659a-3p, hsa-miR-520h, hsa-miR-4724-3p, hsa-miR-548an, hsa-miR-30c-1-3p, hsa-miR-4463, hsa-miR-125a-5p, hsa-miR-152-5p, hsa-miR-6883-5p,
hsa-miR-5001-3p, hsa-miR-5190, hsa-miR-3158-5p, hsa-miR-7973, hsa-miR-4525, hsa-miR-4324, hsa-miR-6861-3p, hsa-miR-556-5p, hsa-miR-6129, hsa-miR-3175, hsa-miR-6758-5p, hsa-miR-4484, hsa-miR-6133, hsa-miR-3689d, hsa-miR-7106-5p, hsa-miR-1266-5p, hsa-miR-548bb-3p, hsa-miR-548t-5p, hsa-miR-26a-5p, hsa-miR-3689a-3p, hsa-miR-338-5p, hsa-miR-6077, hsa-miR-4528, hsa-miR-4789-5p, hsa-miR-513a-3p,
hsa-miR-455-3p, hsa-miR-8060, hsa-miR-548d-3p, hsa-miR-3187-3p, hsa-miR-4696, hsa-miR-4328, hsa-miR-2682-5p, hsa-miR-377-5p, hsa-miR-95-3p, hsa-miR-3157-3p, hsa-miR-10a-5p, hsa-miR-6792-3p, hsa-miR-6894-5p, hsa-miR-182-5p, hsa-miR-7109-5p, hsa-miR-6807-5p, hsa-miR-519d-3p, hsa-miR-6728-3p, hsa-miR-133b, hsa-miR-4655-5p, hsa-miR-1468-3p, hsa-miR-340-5p, hsa-miR-4495, hsa-miR-3686, hsa-miR-4435,
hsa-miR-504-3p, hsa-miR-635, hsa-miR-484, hsa-miR-5004-3p, hsa-miR-588, hsa-miR-6784-3p, hsa-miR-6858-3p, hsa-miR-623, hsa-miR-7515, hsa-miR-145-5p, hsa-miR-9-5p, hsa-miR-99a-5p, hsa-miR-6849-3p, hsa-miR-374b-3p, hsa-miR-3167, hsa-miR-329-3p, hsa-miR-375-3p, hsa-miR-101-5p, hsa-miR-27b-3p, hsa-miR-4722-5p, hsa-miR-548z, hsa-miR-4433a-3p, hsa-miR-374a-3p, hsa-miR-6165, hsa-miR-130b-5p,
hsa-miR-1249-5p, hsa-miR-545-3p, hsa-miR-32-5p, hsa-miR-4739, hsa-miR-4478, hsa-miR-6814-5p, hsa-miR-27a-5p, hsa-miR-1909-3p, hsa-miR-606, hsa-let-7c-5p, hsa-miR-6799-5p, hsa-miR-924, hsa-miR-3163, hsa-miR-4645-5p, hsa-miR-3680-3p, hsa-miR-6876-3p, hsa-miR-5586-3p, hsa-miR-6745, hsa-miR-224-5p, hsa-miR-4665-5p, hsa-miR-7152-5p, hsa-miR-148b-5p, hsa-miR-3154, hsa-miR-302a-3p, hsa-miR-449c-5p,
hsa-miR-647, hsa-miR-296-3p, hsa-miR-7855-5p, hsa-miR-129-5p, hsa-miR-4437, hsa-miR-4716-3p, hsa-miR-520f-3p, hsa-miR-19a-3p, hsa-miR-4776-3p, hsa-miR-126-3p, hsa-miR-6778-3p, hsa-miR-29b-3p, hsa-miR-548at-5p, hsa-miR-26b-5p, hsa-miR-195-5p, hsa-miR-4778-3p, hsa-miR-300, hsa-miR-3121-3p, hsa-miR-6834-3p, hsa-miR-138-1-3p, hsa-miR-8063, hsa-miR-548q, hsa-miR-7151-5p, hsa-miR-5692b, hsa-miR-597-3p,
hsa-miR-5588-3p, hsa-miR-2114-5p, hsa-miR-548ax, hsa-miR-101-3p, hsa-let-7g-5p, hsa-miR-6778-5p, hsa-miR-486-3p, hsa-miR-4668-3p, hsa-miR-548as-3p, hsa-miR-4662a-5p, hsa-miR-4425, hsa-miR-4310, hsa-miR-6795-5p, hsa-miR-3124-3p, hsa-miR-3677-5p, hsa-miR-520g-3p, hsa-miR-3617-3p, hsa-miR-1226-3p, hsa-miR-1539, hsa-miR-1321, hsa-miR-4635, hsa-miR-605-5p, hsa-miR-4640-5p, hsa-miR-505-5p, hsa-miR-133a-3p,
hsa-miR-646, hsa-miR-1261, hsa-miR-7157-5p, hsa-miR-25-3p, hsa-let-7a-5p, hsa-miR-4517, hsa-miR-4789-3p, hsa-miR-4780, hsa-miR-5193, hsa-miR-6870-5p, hsa-miR-6779-5p, hsa-miR-421, hsa-miR-2467-3p, hsa-miR-6831-5p, hsa-miR-132-3p, hsa-miR-892a, hsa-miR-5088-3p, hsa-miR-24-3p, hsa-miR-3934-5p, hsa-miR-4735-5p, hsa-miR-27a-3p, hsa-miR-3941, hsa-miR-6802-3p, hsa-miR-4476, hsa-miR-6768-3p,
hsa-miR-193a-3p, hsa-miR-659-5p, hsa-miR-3613-3p, hsa-miR-218-1-3p, hsa-miR-222-5p, hsa-miR-17-5p, hsa-miR-6764-3p, hsa-miR-369-3p, hsa-miR-4667-3p, hsa-miR-22-5p, hsa-miR-192-3p, hsa-miR-6788-5p, hsa-miR-522-3p, hsa-miR-6780a-5p, hsa-miR-448, hsa-miR-216b-3p, hsa-miR-3130-5p, hsa-miR-3199, hsa-miR-4311, hsa-let-7f-2-3p, hsa-miR-4520-3p, hsa-miR-4756-5p, hsa-miR-4725-3p, hsa-miR-1273h-5p, hsa-miR-1185-2-3p,
hsa-miR-497-5p, hsa-miR-188-5p, hsa-miR-7110-3p, hsa-miR-98-5p, hsa-miR-518c-5p, hsa-miR-630, hsa-miR-129-2-3p, hsa-miR-373-3p, hsa-miR-520d-3p, hsa-miR-1234-3p, hsa-miR-3200-5p, hsa-miR-4524a-5p, hsa-miR-4458, hsa-miR-4710, hsa-miR-4531, hsa-miR-488-5p, hsa-miR-218-5p, hsa-miR-223-3p, hsa-miR-6078, hsa-miR-7-5p, hsa-miR-4312, hsa-miR-185-5p, hsa-miR-4514, hsa-miR-374b-5p, hsa-miR-5010-5p,
hsa-miR-21-5p, hsa-miR-6089, hsa-miR-6838-5p, hsa-miR-487a-3p, hsa-miR-372-3p, hsa-miR-183-5p, hsa-miR-887-5p, hsa-miR-186-5p, hsa-miR-1277-5p, hsa-miR-5700, hsa-miR-301b-5p, hsa-miR-301a-5p, hsa-miR-4275, hsa-miR-190a-5p, hsa-miR-548n, hsa-miR-3180-5p, hsa-miR-212-3p, hsa-miR-103a-2-5p, hsa-miR-583, hsa-miR-6862-3p, hsa-miR-4673, hsa-miR-939-3p, hsa-miR-370-3p, hsa-miR-374a-5p, hsa-miR-1229-3p,
hsa-miR-526b-3p, hsa-miR-378a-3p, hsa-miR-873-5p, hsa-miR-3074-5p, hsa-miR-6722-3p

microRNA set: negative regulation of MAPK cascade (GO:0043409)
